Organism: Homo sapiens
Source: DGIdb

Targets (6):
- AURKA (aurora kinase A): inhibitor; GuideToPharmacology
- AURKB (aurora kinase B): inhibitor; GuideToPharmacology
- AXL (AXL receptor tyrosine kinase): inhibitor; GuideToPharmacology, TTD
- FLT3 (fms related receptor tyrosine kinase 3): JAX-CKB
- IDH2 (isocitrate dehydrogenase (NADP(+)) 2): JAX-CKB
- NRAS (NRAS proto-oncogene, GTPase): JAX-CKB

Compound: DUBERMATINIB
